C3orf18
Homo sapiens, miEAA, miRTarBase mature

microRNAs (18):
- hsa-miR-6784-3p
- hsa-miR-454-3p
- hsa-miR-500b-3p
- hsa-miR-3616-5p
- hsa-miR-4295
- hsa-miR-6862-3p
- hsa-miR-130a-3p
- hsa-miR-4762-3p
- hsa-miR-519c-3p
- hsa-miR-573
- hsa-miR-301b-3p
- hsa-miR-155-5p
- hsa-miR-3666
- hsa-miR-519a-3p
- hsa-miR-130b-3p
- hsa-miR-519b-3p
- hsa-miR-301a-3p
- hsa-miR-4795-5p
